Organism: Xenopus laevis
Source: Alliance of Genome Resources disease annotations
Evidence codes: IEA electronic annotation

Associated genes (2):
- ndufa1.L (NADH:ubiquinone oxidoreductase subunit A1 L homeolog): implicated via orthology, IEA based on NDUFA1 (Hsa)
- ndufa1.S (NADH:ubiquinone oxidoreductase subunit A1 S homeolog): implicated via orthology, IEA based on NDUFA1 (Hsa)

Disease: nuclear type mitochondrial complex I deficiency 12
A nuclear type mitochondrial complex I deficiency that has material basis in hemizygous mutation in the NDUFA1 gene on chromosome Xq24.
Identifier: DOID:0112099
Synonyms: MC1DN12
Parent terms: is a X-linked recessive disease; is a nuclear type mitochondrial complex I deficiency
